GOBP_L_METHIONINE_CYCLE
Homo sapiens, MSigDB 2026.2.Hs, GO biological process

L-methionine cycle

Exact source: GO:0033353

Members (10):
ADI1, AHCY, AHCYL1, AHCYL2, APIP, ENOPH1, GNMT, MRI1, MTAP, MTRR
